Organism: Danio rerio
Source: Gene Ontology annotations
Aspect: cellular component
Evidence codes: IBA biological aspect of ancestor; IEA electronic annotation; ISS sequence or structural similarity; TAS traceable author statement

Genes annotated directly (6):
- pam16 (presequence translocase associated motor 16): part of, IEA
- romo1 (reactive oxygen species modulator 1): part of, IBA
- timm17b: part of, IBA
- timm21: part of, IEA; IBA
- timm23a: part of, TAS PMID:12191765; IEA; IBA
- timm50: part of, ISS; IBA

Further genes annotated to more specific terms (3):
dnajc15 grpel2 dnajc19

GO term: TIM23 mitochondrial import inner membrane translocase complex
The protein transport machinery of the mitochondrial inner membrane that typically transports proteins that possess a matrix-targeting N-terminal presequence. The TIM23 complex contains three essential Tim proteins: Tim17 and Tim23 are thought to build a preprotein translocation channel while Tim44 interacts transiently with the matrix heat-shock protein Hsp70 to form an ATP-driven import motor.
Identifier: GO:0005744
Synonyms: mitochondrial inner membrane pre-sequence translocase complex; mitochondrial inner membrane presequence translocase complex; Tim23 complex
Parent terms: is a inner mitochondrial membrane protein complex
Child terms with annotated genes: PAM complex, Tim23 associated import motor (4)
